Organism: Mus musculus
Source: miEAA, GO Annotations indirect mature

microRNAs (18):
mmu-miR-19b-3p, mmu-miR-3078-5p, mmu-miR-124-3p, mmu-miR-466l-3p, mmu-miR-669b-5p, mmu-miR-143-3p, mmu-miR-342-3p, mmu-miR-5101, mmu-miR-33-5p, mmu-miR-495-3p, mmu-let-7a-5p, mmu-miR-758-3p, mmu-miR-1192, mmu-miR-196a-5p, mmu-miR-881-3p, mmu-miR-543-3p, mmu-miR-5119, mmu-miR-15a-5p

microRNA set: regulation of stem cell population maintenance (GO:2000036)
